Organism: Homo sapiens
Source: MSigDB 2026.2.Hs, GO molecular function

Members (17):
BAG4, BAG2, GRPEL1, BAG5, CCAR2, GRPEL2, SIL1, KATNB1, HSPBP1, HSPH1, HYOU1, HSPA4, PFN1, BAG1, BAG3, HSPA4L, BRSK2

Set: GOMF_ATPASE_REGULATOR_ACTIVITY
ATPase regulator activity
Exact source: GO:0060590
